Organism: Candida albicans SC5314
Source: Candida Genome Database phenotype annotations

Genes whose perturbation gives this phenotype (1):
- ARO1 (Aro1p): repressible, heterozygous diploid, classical genetics, Under repressive conditions and in the presence of carvacol PMID:39918333

Phenotype: biofilm formation: decreased (carvacrol)
Parent terms: is a biofilm formation: decreased
